chr19 55230885 55245250
Homo sapiens, miEAA, miRBase Cluster precursor

microRNAs (3):
hsa-mir-6802, hsa-mir-6803, hsa-mir-6804
